# congenital nonspherocytic hemolytic anemia 8

Organism: Xenopus tropicalis
Source: Alliance of Genome Resources disease annotations
Evidence codes: IEA electronic annotation

A congenital nonspherocytic hemolytic anemia that has material basis in homozygous or compound heterozygous mutation in the UMPH1 gene (NT5C3A) on chromosome 7p14.

Associated genes (1):
- nt5c3a (5'-nucleotidase, cytosolic IIIA): implicated via orthology, IEA based on NT5C3A (Hsa)

Identifier: DOID:0051007
Synonyms: CNSHA8; hemolytic anemia due to P5N deficiency; HEMOLYTIC ANEMIA DUE TO PYRIMIDINE 5' NUCLEOTIDASE DEFICIENCY; Hemolytic Anemia due to Pyrimidine 5-Prime Nucleotidase Deficiency; Hemolytic Anemia due to UMPH1 Deficiency; Hemolytic Anemia due to Uridine 5-Prime Monophosphate Hydrolase Deficiency
Parent terms: is a autosomal recessive disease; is a congenital nonspherocytic hemolytic anemia
